glycerol channel activity
Escherichia coli K-12, Gene Ontology annotations

Enables the energy-independent facilitated diffusion of glycerol through a transmembrane aqueous pore or channel.

Identifier: GO:0015254
Parent terms: is a glycerol transmembrane transporter activity; is a channel activity
Aspect: molecular function
Evidence codes: IBA biological aspect of ancestor; IDA direct assay; IEA electronic annotation

Genes annotated directly (1):
- glpF (glycerol facilitator): enables, IDA PMID:6998951; IBA; IEA
